microRNA set: positive regulation by virus of viral protein levels in host cell (GO:0046726)
Species: Mus musculus
Database: miEAA, GO Annotations indirect mature

microRNAs (10):
- mmu-miR-139-5p
- mmu-miR-149-5p
- mmu-miR-1929-5p
- mmu-miR-206-3p
- mmu-miR-298-5p
- mmu-miR-3082-5p
- mmu-miR-3105-5p
- mmu-miR-340-5p
- mmu-miR-5135
- mmu-miR-709
